Organism: Homo sapiens
Source: DGIdb

Targets (18):
- POLK (DNA polymerase kappa): DTC
- MAPT (microtubule associated protein tau): DTC
- NFE2L2 (NFE2 like bZIP transcription factor 2): DTC
- POLI (DNA polymerase iota): DTC
- KMT2A (lysine methyltransferase 2A): DTC
- SMAD3 (SMAD family member 3): DTC
- FEN1 (flap structure-specific endonuclease 1): DTC
- RACGAP1 (Rac GTPase activating protein 1): DTC
- EHMT2 (euchromatic histone lysine methyltransferase 2): DTC
- RAD52 (RAD52 DNA repair protein): DTC
- KDM4E (lysine demethylase 4E): DTC
- IDH1 (isocitrate dehydrogenase (NADP(+)) 1): DTC
- ADAMTSL4-AS1 (ADAMTSL4 antisense RNA 1): DTC
- APEX1 (apurinic/apyrimidinic endodeoxyribonuclease 1): DTC
- SMARCA2 (SWI/SNF related BAF chromatin remodeling complex subunit ATPase 2): DTC
- MEN1 (menin 1): DTC
- POLB (DNA polymerase beta): DTC
- RECQL (RecQ like helicase): DTC

Compound: NSC-69187
